# hsa-miR-147b-3p

Organism: Homo sapiens
Source: DIANA-TarBase v9

Targets supported by HITS-CLIP (609):
ANTXR2, PIAS4, EPDR1, PIGN, MYOF, TRAM2, ENSG00000273259, IRAK2, BTBD3, ADRA2A, ARHGAP18, RPS23, MTMR2, STRN, ZCRB1, ATP13A1, RALGPS2, ATXN7L3, CUL4B, DIP2C, ARL15, PTDSS1, FEM1C, INPP4B, WWC2,
TRERF1, NCOA2, ENDOG, NAA60, HDAC4, SNAPIN, GOPC, GLCCI1, CHD8, CDH1, PCDH17, ALMS1, SPRY2, UBR5, FOXO1, SLC35F6, TBC1D1, LOXL4, MAPK1IP1L, MAP3K5, EZH2, RAB2A, P4HB, IGF2R, ANKRD17,
ADGRB3, TCHP, RAB35, CALM1, ODC1, TRIM38, QRICH1, AKR1A1, SLC27A4, CNOT7, UBE2K, ENSG00000256646, ENSG00000289694, DAZAP1, INSIG1, TNKS, HSPH1, VPS35L, PDS5A, CHD2, ENSG00000258790, AP3M1, NBAS, DYRK2, CCDC47,
RNF220, RPL10A, ITCH, ADM, EIF3D, BPNT1, PPP4R3B, VAMP8, TYMS, FBXO3, CDH4, KIF2A, LSM14B, SUPV3L1, RB1CC1, FOXP1, SMURF2, MAN2B1, CHST10, NMT2, AC104389.5, SPATS2L, ARID4B, EHD2, BMI1,
CSRNP1, CTNNAL1, AGTPBP1, CLMN, RC3H1, ATP2C1, OAT, TET2, FKBP1A, SMCR8, ZNF451, RBMS3, SOS2, MECOM, AKAP10, SALL1, CNOT6, PTPN12, ARHGEF12, RAB6A, PPP1CB, RAP2B, ZNF654, STK40, TOR1AIP1,
TSPAN9, ZMYM1, RDH11, IPO7, PSD3, TRAP1, ALAD, SLC30A7, SDHB, DCAF10, BRWD3, HJURP, NQO2, ENSG00000267059, PRKCZ, FRYL, TMF1, NUMB, PRDX6, VASH2, TMEM59, VPS35, ACBD3, TRIM4, DNAJB5,
OGDH, SEPTIN10, SUCO, HSPA13, HAS3, CEP97, AARS1, PACS1, SUPT16H, DDX39B, FGFR1, SH3BP2, SOD1, TRPS1, SS18L1, UBR3, PPP3CA, RPL17-C18orf32, H2AZ2, MAP7, ALPK3, SOX9, SCGN, CNOT8, INTS14,
CSE1L, PALS1, IDS, PHLDA1, DCAKD, PSMD3, EID1, PLOD2, RBM23, ATP6V1G2-DDX39B, RBFOX2, RAP2C, COPS6, NCKAP1, BIRC2, TGIF1, FLCN, PSMD14, COPB2, SOCS3, CD24, IMPDH1, MAGED1, ANKRD12, PA2G4,
KPNA3, G2E3, VPS29, SCYL2, FAF1, YIF1A, CLINT1, EXOSC2, COPS4, NIF3L1, ZNRF2, HOXA13, ZNF609, PIM3, ZNF76, CHMP4B, UBE2Q1, ZFYVE1, DDOST, NFX1, RPAIN, VPS13A, IDE, ARPC2, LRRC42,
PLPP4, DDX1, HLA-E, UEVLD, CS, HDAC1, ENSG00000241489, TAOK3, FLRT2, MRPS7, CDK17, RTN2, MBD5, PRDX4, UBE2N, KRAS, TTC28, EVI5, DCAF7, GLCE, EIF3K, PRKCE, GPR176, NELFA, NNT,
VASP, LIMCH1, NECTIN1, RAD51D, QSER1, ZFYVE16, TRA2A, NFAT5, COMMD3-BMI1, PAN2, NAV2, SLC20A2, MAGT1, ENSG00000264187, FUT8, E2F3, BCL7B, WASHC4, ARPC1B, PPT1, ATG9A, UTP6, CSF2RA, CACUL1, GTF3C3,
ENSG00000289720, ACACA, EPHA8, AFF1, TOX2, EXOC5, NUP188, ATG5, GALNT1, ZNF431, ENSG00000257411, PROSER3, SRGAP2, ENSG00000264058, ZZZ3, TEX10, BRMS1L, WAC, RMDN1, ZNF24, GPANK1, PPFIA1, TRAK1, PEBP1, CBX6,
QRSL1, RPL17, FAM3C, KLF11, CHDH, COLGALT1, DHX40, DOLK, MSI2, TSR1, JAZF1, TSC2, PACS2, ABHD6, FBXL20, ACLY, EXOC6B, ARPC1A, GDF11, PPP6R3, ACYP1, IMP4, AMBRA1, ENSG00000290315, EPB41L2,
RAB11FIP2, CEBPB, MAP2K3, SEC14L1, CACNA1A, GTF3C5, MCM9, LMBR1, DNAJC7, SLC61A1, DAP, SUZ12, SRPK2, ELL2, FKBP1C, MAPK14, EXOSC10, ZC3H15, NCOR1, HIPK3, MAPKAPK5, MAP2K2, STK17A, TRIM33, SOAT1,
KIAA0319L, STAMBPL1, DNTTIP1, KLF4, ENSG00000281593, IL12A, BMPR2, NBEAL1, PALLD, PROX1, PRPF19, ATRN, DCAF17, CGN, LARP4, KLF7, CDK16, PRPF38B, DIXDC1, LHFPL2, ENSG00000284820, PSMA6, ZBTB18, IL1RAPL1, INTU,
ENSG00000289517, KLF2, CDYL, RBM18, MAGEF1, SYNRG, ANKRD50, PCDHGB2, RBM4B, MRC1, DBN1, UBE2S, H2AC11, UCHL3, VMP1, GSK3B, ATP6V1B2, SETD7, ABTB2, DNAJC21, WDR4, SCNM1, SMARCA5, DOCK7, SLC19A2,
ELF1, RAB3GAP1, ZFYVE26, LPGAT1, CTDSP2, NAGK, ZNF462, STK16, PLEKHB2, PDCD10, SLC7A2, USP9X, RFX7, GPBP1, SORBS2, TMEM120A, ADD3, NELFB, NDFIP1, SMARCE1, USP19, DCAF6, CEP192, CYBRD1, HM13,
PARVA, MBD3, ENPP2, UHRF2, ENSG00000290217, CTDP1, ENSG00000261732, SSRP1, ZBTB1, CAND1, MTHFD1, KIFBP, USP8, WDR6, KIF1B, BDNF, SND1, SERPINA3, PYCR1, MAT2A, SRSF11, NDUFS6, CAB39, BBX, SERINC1,
HERC1, S100A2, BARD1, HIRA, PLEKHM3, ABCF1, KRTCAP2, CORO1C, MPHOSPH9, SNX14, WDFY2, MBNL1, SAP130, SNTB2, PCM1, QARS1, TIMP1, CDC42, PHF12, ENSG00000285708, SNAPC4, FAM222B, FRMD6, LOC112694756, SHCBP1,
KIF13A, IRF2BPL, TRIM32, MCM5, DAPK3, RPUSD1, DNAJB1, GSDME, FBXO32, ELL, ENSG00000255508, CCNY, MYCBP2, ARHGAP29, ZNF66, LRRC8A, HNRNPUL2-BSCL2, HMGA2, PDE3B, ZDHHC3, DLGAP5, IDH1, HBP1, MITF, WNT4,
IPO11, PRRC2C, ENSG00000249319, ENSG00000288725, ERP44, TNPO3, ZDHHC12, ASPM, CDK12, PPP3CB, PLAT, PRKCI, USP14, OSBPL2, SLC30A8, ENSG00000288894, DDHD2, ENSG00000258466, ERAP1, CBX1, TMEM167B, PLAG1, RAD21, TAOK1, SPSB1,
SLC22A23, RCOR1, ZNF142, RCAN3, TTBK2, PSMC5, TRPC4AP, MACF1, MRPL17, IFFO2, CCT7, CPA4, HNRNPUL2, TRDMT1, NSD2, OPA1, ATXN2, IER5, ATXN3, BCL6, COX6A1, MYO10, HNRNPAB, SELENOT, ELF2,
AGPAT5, UAP1L1, FBXO33, ALDOA, RNF2, NCBP3, MBD4, SAMD4A, SLC30A1, PMEPA1, ERLIN1, DHRS3, JAGN1, LRBA, ZFAND3, PTEN, PTPN4, OSR1, IFT38, POU2F1, SEMA3C, BRPF3, BRCA2, HIF1A, NCOA3,
GCN1, PLCE1, ZNF608, CLASP1, ZBTB34, ST13, CNOT9, UCHL5, ACO1, NBR1, CEMIP2, DRC4, BCL2L13, SSU72, ESRP2, STK10, LMAN1, G3BP2, ENSG00000273088, XRN2, PAQR5, RSU1, CPEB2, AFF4, SLC20A1,
DBF4, BICD2, FAM114A1, PPM1F, CCDC88A, PAIP2, REEP3, RFX3, RTN4RL2

Targets supported by HITS-CLIP, PAR-CLIP (230):
PTPRF, KRT80, ZNF100, HK1, ZFP36L1, OXR1, PRDX2, POLR3A, PRSS23, ANKRD11, MRPS2, PURB, CNOT1, ILF3, SLC25A6, POLR1E, EPHA2, DDB1, RFX1, CHD1, CREBBP, C7orf25, TUBB, SYPL1, DDAH1,
ZC3H18, WASL, FADS2, TIMP2, EMC2, MAZ, SPTAN1, COX10, SETD2, HIVEP1, BRD4, MINK1, NCOR2, ABCC5, CCDC86, DST, BCL9L, DENND5B, ZNFX1, UBR4, ATP6AP1, CREBRF, EIF4G1, SEC16A, RNF213,
RMND5A, GIT1, VPS45, DICER1, TET3, SGK1, PIK3CB, FNDC3B, IQCE, ATXN1, RPL28, HSPA8, TMUB2, ELOVL1, DHX30, ZNF367, ZMYND8, DYNC1H1, STK35, HUWE1, LARP1, ARIH2, CLTC, ZNF460, ZNF264,
ZNF385A, CREB3L2, SREBF1, UCKL1, FOSL1, DUSP4, VIM, ITPR3, CHST3, SCP2, KPNA1, MYO1B, PUF60, CTSC, PTBP3, ZBTB4, ELOVL5, DOCK5, PPP1R12A, SMG1, EPHA4, EEF2, MYH9, BPTF, TKT,
GPATCH8, TJP1, CAV1, BRD2, ADORA2B, LRRC8B, ENSG00000284292, TRRAP, FOXK2, DHCR24, NUMA1, YWHAQ, AGFG1, OSBP, RAB21, HNRNPUL1, RABL6, ARID1A, SRRM1, GSTM3, PTPN21, APBB2, MNT, EP400, NCOA6,
PRPF8, DIP2B, CD44, DIDO1, CRCP, CD276, EPAS1, NFIC, ASH1L, CLU, FN1, TLN1, FLNB, NOTCH2, PHC3, C5orf24, SLC25A3, ANKS6, APP, PSMA4, FLNC, CPS1, RARA, DDX3X, ANKRD52,
XPO1, COPA, NR2C2, GART, EIF4G2, R3HDM2, CAPRIN1, MED14, ZMIZ1, POGZ, ZNF652, COL4A2, NUDT21, AXL, ZBTB7B, AFAP1, WDR1, KMT2D, TENT4A, RBBP7, AFDN, SRPRA, ENSG00000198211, TESK1, FAM171A1,
DCP1A, MT-ND5, KRT7, VMA21, SPATA2, CPEB4, SRRM2, NDST1, RPL11, NUP98, ILRUN, RASAL2, NAPB, EP300, CCND1, CAD, PLP2, TRIB1, RHOB, CELF1, RPS6, MTCL2, SERINC3, DENND1A, YEATS2,
PLEC, CCT5, LUZP1, CITED2, MTF2, PCNX3, CDCP1, MYL9, NF1, LRRC41, KLHL15, LGALS3BP, STC2, ANLN, SPTBN1, SF3B3, CAPNS1, GALNT2, UBE2O, NOP9, GNAI2, EEF1G, CELSR2, GLG1, MYO5A,
TMEM63B, PSENEN, SRSF4, ADNP, CRAMP1

Targets supported by HITS-CLIP, PAR-CLIP, qCLASH (1):
COXFA4

Targets supported by PAR-CLIP (1217):
ALOX5, ZC3H4, LHFPL4, UBTF, COPS2, PRKAB2, SDC1, YY1, SLC9A1, SCARA3, TIAL1, DDX17, RANBP9, EIF3C, PRDM4, SF1, BTBD9, KRR1, ZSWIM8, TXLNA, ESS2, SLC2A1, RFWD3, MTERF3, SS18,
FADS1, ADGRL1, MRPL36, SRSF9, GPAT4, LDLR, ZMIZ2, NFIA, CYB5R3, PRKAR1A, RNF139, SOCS7, CCNT1, FAM20B, ZC3H12C, CDK6, STPG1, TSC22D1, GPC1, MRTFA, DCAF16, TLE5, PNKD, TCF20, PSMB4,
GLB1, TMEM97, CYB5R1, AKT1S1, FAM167A, ARL5B, SIN3B, PNN, DAG1, FBXL8, BCL9, ST3GAL4, SRC, PPRC1, SACK1H, SLC35A2, AIFM2, ILF2, TNRC6B, TANC2, ZNF207, TRIM3, ST3GAL1, SETD5, TFE3,
MCM6, PIP5K1A, SMTN, MUC1, TBX15, H2BC5, KLF13, CDC42SE2, REM2, PPP1R10, WWC3, PTTG1IP, GBF1, STEAP3, BUB1, PIK3R2, SPEN, MAP3K9, DHX15, MT-ND1, ZNF317, NBDY, GRK2, PDE2A, WBP2,
NEDD9, TANC1, RAB8B, FDPS, LAMA1, SEC11A, DNMBP, PFKM, BCL2L11, EFTUD2, SHKBP1, EFNA1, CPNE2, TUBE1, ID1, USP24, PIGS, MBD1, PRRC2A, NPLOC4, APLP2, ALCAM, TLE2, EIF2AK1, RAD50,
PPFIBP1, KIAA1143, CHERP, SLCO2A1, BAHCC1, SSH3, METRN, GPRC5B, BCL2L12, KDM4A, ESRP1, ZCCHC10, PHGDH, STYXL1, GOSR2, KMT2B, SLC7A5, PRCC, INPP5K, TMEM129, TTLL5, TAF4, B4GALT2, RBM22, TLX3,
KCNK6, LTBR, TMED10, DVL1, ADO, UFL1, TRA2B, PDZD8, UTP15, ZNF280C, PABPC1, NF2, SLC52A3, B4GALNT1, SLC41A2, FAM107B, MAP3K6, NCBP2, POLD2, RELB, AK2, TBC1D5, DLAT, CTSD, DYSF,
PTCH1, SEPTIN3, TMED7-TICAM2, ZDBF2, CPNE7, BPNT2, APCDD1, DCUN1D2, LPCAT1, RPTOR, TEX2, ARK2N, ARHGAP17, SENP3, PSMG4, IPO9, PLA2G3, MROH2A, BICD1, NABP1, GFUS, KLHL21, PRR14L, URM1, REST,
VARS1, SEMA4C, MTOR, CSTB, TSNARE1, RUSC2, C8orf33, COTL1, PTPRS, PRODH, SIPA1L3, PEX6, TACC2, UPF1, MED10, KPNA6, EXOC7, CCDC92, CLPB, TFPI, GTPBP1, DCAF11, ABHD13, NEO1, SNX33,
ZNF236, UBA1, CLCN7, EXOSC4, SLC50A1, SDK2, SHISA5, CIAO2B, PPP2R1B, ATP2A2, ZNF107, PSMD11, TRIM14, UCP2, NPAT, SEH1L, CCN5, ADAM15, ZC3HAV1, TGFBRAP1, MED16, MGA, IGF1R, CYP3A5, LRP5,
KSR1, SLC12A7, POLE, S100A11, MGRN1, CLUH, RAB11B, NONO, KCNAB2, CSRP1, NAV1, SLC25A25, TRAPPC6B, HELZ, FLNA, SERPINB6, ANKH, PAFAH1B2, AP2M1, SRSF8, MSL1, CAMTA2, FMNL1, GDPD5, TEF,
STAT3, IARS1, PHC2, GRB10, TAOK2, SHB, KAT6A, HGS, PGAM1, VCL, FBLN1, TENM4, GAS6, BCL2L1, DOK4, HCFC1, KDM5B, TGM2, PRR12, CPVL, RAI14, FEM1A, LRP1, TXNRD1, COMMD9,
STX6, RNF111, OTUD1, GATAD2A, ITSN2, TXNDC15, LINC02693, XPO5, SP1, YWHAB, PCNX2, ACVR1B, CDC123, NFE2L1, ZNF561, MT-ATP6, RIMS4, EPN3, AHRR, TMEM54, STAG2, RPN1, FAF2, RPRD2, GPR180,
CBX5, DNAH1, PAPSS2, FERMT2, VPS13D, SON, SFPQ, CAMSAP1, SLC35B2, NDUFB2, ARHGAP32, MCL1, CNPY3, STRN4, SHPK, ARRB2, INHBB, TMEM39A, KIAA1549, CDC42BPA, DNAJB12, ZC3H3, PMAIP1, FBXL14, LAMB2,
INAVA, MGAT5, SLC25A44, MRPL30, PHF19, DHX33, SUPT20H, BTG1, SECTM1, IGFLR1, VCPIP1, SIK3, SORBS3, DNM2, MIDN, SF3B2, RERE, PSKH1, GPS1, ECEL1, SLC45A4, ANXA6, RAPGEF6, MAP1B, DNMT1,
ATF7, KLC2, SNAPC2, CRK, TFRC, PIP4K2A, DLST, RHOBTB2, LRP10, NDUFS7, OGT, PYGO1, ZNF496, NUAK2, RCC1, FAM89B, B4GALT1, GAS2L3, POLR3D, USP36, H2AX, PTPRG, SRRT, ACTB, RNF7,
HSPB1, PFN2, DCTN1, ARF1, GALNT3, CDR2L, MAP1S, ZBTB40, RREB1, AKT2, KIF3B, SORT1, MACO1, ARHGAP27, RETREG2, CSMD1, ADGRG1, WIPF2, NET1, GINS3, MUC5B, PNMA2, ACVR2B, SLCO4A1, SLC25A34,
RRBP1, ACTG1, LONP1, SLC35A4, MAST4, ADAM9, UQCRQ, IPO4, ARHGAP23, AJUBA, MXD4, ARID1B, FAT1, NDUFA11, CEP170B, MAVS, ITGA3, DCBLD2, ADAMTS14, RHNO1, RUSF1, ARRDC3, AHNAK2, NUP214, ZXDB,
TAF5L, TLE3, XPO6, DAB2IP, NPDC1, RGP1, RNF157, ENTPD6, E2F1, GNAZ, R3HDM1, COX7A2L, ELFN2, SEMA4B, STK39, TRIT1, DISP1, IER2, TUBG1, TACSTD2, ITGB1, AP5Z1, ZCCHC14, ATP1A3, P2RY2,
CNTNAP1, RUBCN, NCAPD2, CTBP1, CEP131, PRTG, PLEKHM1, CCNK, E2F6, IRF2BP2, MOB3A, PPP2R2D, SGPL1, NFASC, ANXA11, ENSG00000285304, SNRNP200, BICRA, ANKHD1-EIF4EBP3, LTV1, PHIP, POR, MSANTD4, ADGRL2, UBE3A,
CNN3, ATP9A, AP1G1, MTRR, SYNPO, CDCA2, URB1, ATP1A1, TAF3, NPAS2, IQSEC1, MEN1, BLTP2, CRIM1, TRAK2, OSBPL11, MICAL3, WASF2, NR3C1, SLC39A13, PHLPP2, PNP, XPO7, TMEM115, NCLN,
SH2D3A, U2AF2, TNRC6C, ADA, YWHAH, LETM1, BCAP29, RHEBL1, ZFR, DCAF1, RNF229, PCDHGA12, NCOA4, ALAS1, FZD7, FASN, HIPK2, KCTD20, EIF1, PBRM1, MGST1, RBM24, SLC35E1, DIRAS1, POLDIP3,
WBP1L, ARNT, PPP1R11, SLC39A10, KDM2B, CDCA5, NXF1, SNRNP70, DUSP8, FOXP2, RNF41, KLF10, TXNDC5, PRKAA1, TMEM11, CCNL1, CUX1, PLPPR2, ESYT2, UNC13B, MKNK2, ADRM1, SACK1A, UBE3C, EFEMP1,
STARD3, ENSG00000270299, APOL6, NHSL3, EPG5, UBE2G1, VKORC1L1, GABPB1, NRBP1, MT-ND2, ARHGAP19, LATS1, DLG1, ETV6, RIPOR1, SESN2, UFC1, ENSG00000260272, SLC39A7, ASMTL, BAG3, TMEM184B, DUS1L, ASPHD2, CCAR1,
ZER1, CDC73, RBM33, PALM2AKAP2, SKIDA1, HOXB9, SMAD6, PIEZO1, RPAP1, CPSF1, PIGT, YME1L1, CYRIB, TCN2, PPP4R3A, TMEM245, FOSL2, RABGGTB, OTUB1, RECQL4, CHEK1, CTSB, CABLES2, PAQR7, EGR1,
SLC7A1, CACNB3, CUTA, FBXW11, ELK3, GTF3C1, ZNF281, SSR1, DELE1, HPCAL1, TBC1D14, ATRAID, ZMYND19, ACSL4, FNTA, GMPR2, ABL2, AGRN, EFNB1, CDCA7, KCNK5, EEF1A1, ENO1, PLIN3, SOCS5,
ARHGEF1, ARL8B, ATN1, PCBP2, SDE2, KIAA2013, FAM217B, RAB10, UNG, GIPC1, CPZ, CIC, EZR, MBOAT7, NOL9, BRI3, DYNLRB1, PRKCD, TNRC6A, TIMM44, PTPN3, BAG6, MGLL, PRNP, ARID2,
YIPF3, ATXN2L, ZWINT, SKI, EVPL, FRS2, AGTRAP, KMT2A, CARHSP1, BRPF1, ZNF641, SP3, ITGA2, PLA2G4A, ADAM8, GOLM2, SEPTIN2, APAF1, CARD19, NOTCH1, SPRYD4, PES1, PHRF1, ENSG00000254692, CABLES1,
SCD, NT5E, SIX4, SPR, SNTB1, ATF7IP, ZSWIM1, SCARB1, GALNT6, CCDC6, TPRA1, PHB1, RBCK1, DNHD1, CXCL2, BTBD7, RPS13, HIPK1, MEGF8, CCDC97, ELOA, KDM3B, TMEM106C, IRF3, CNNM3,
ZNF217, TMED7, APOBEC3B, USP22, ENTREP3, SREK1, FARP1, PSEN2, SRP68, PREX1, FBXL22, TCF3, TIPARP, GAPDH, SQSTM1, HOXA11, TUBA1B, RAC1, VGLL4, PRMT2IP, NRP1, TRAPPC2L, SEC61A1, SNIP1, TOX4,
PLAGL1, RAD54L2, ZRANB1, CCDC88C, RAB5C, ZNF620, TP53INP2, COL6A2, C6orf62, AKAP1, ATP6V1C1, SPIRE1, CSDE1, REEP6, SMARCA4, DNAJC30, ENSG00000173867, CALCOCO1, RALBP1, ITGB4, PHLDA3, DBNDD2, CBR1, FTSJ1, SETD1B,
PTPRM, CALU, MSH6, RFLNB, CCDC85C, URB2, PRPF38A, EHBP1L1, EIF2AK2, ELAC2, ONECUT2, SIK1, ADCY9, TOMM22, ABHD12, ABCD1, NUDT3, ANKIB1, NAA30, GATA2, PTPRU, TAF10, TUBGCP2, DHX58, ADAMTSL4,
ARHGAP11A, PRDM2, TMEM161A, AP3D1, CANX, EIF1AD, ALDH18A1, FBRSL1, NR1H2, GNL3L, ST3GAL2, DLG5, KCNS1, ITM2C, SKIC2, MLLT6, POLR1A, ASPNAT, CFL1, SH3BP4, NOL4L, MAL2, F2R, OSMR, ZNF138,
DDX6, PRKDC, ZSWIM6, FURIN, LRP6, DENND11, LAMA5, ENTPD5, PTAR1, GORASP2, SLC2A13, LLGL2, TMEM87A, FMR1, CRKL, MARS1, LMNB2, RRH, HLA-C, WFS1, RFNG, TRIP12, ST14, PTBP1, SSH2,
UBA52, TRIM42, IRF9, ADAR, PXDN, KDM6B, IVNS1ABP, C14orf132, DTL, DHCR7, TNFAIP2, TYW1, PDLIM5, MON1B, CIZ1, SLIRP, SMIM12, RUNX3, CALM2, CAPZA1, SMAD3, FAM117B, XYLT2, SMARCAL1, ATXN7L1,
AMOTL1, HADHA, TOP2A, PHF20L1, ATG2A, ARIH1, ANO9, C19orf12, GBP2, MED12, FGF21, SEC24B, PLEKHF2, RBM10, UMPS, FAM193A, PRKAR2A, ETNK1, AKAP8, THSD4, CKLF-CMTM1, MRPL51, RANBP3, PITPNM3, CRTC3,
RPS6KA2, WNK1, NIFK, SMG5, CA12, CSTF1, DVL3, WARS1, REEP4, VAPA, KIRREL1, PARP12, SMG6, LNPEP, HEG1, NR1D2, ZBTB46, GPI, NADK, EXOC4, ENAH, DDR1, PDGFB, HNRNPA0, UBR2,
AP2B1, CDC20, FMNL2, ALKBH5, TMEM234, MAFF, ZNF202, ZFHX3, PATL1, MYH14, UBAP2L, SLC9A8, ITGA6, ARHGEF11, RNASEH1, MAU2, ATP2B4, CPT1A, CNN2, SP2, PEG10, MKI67, LETMD1, LRRC58, ANAPC5,
TP53BP2, GNA11, TYK2, CLDN4, ASCC3, SCAF1, HEXIM2, ADGRG6, FNBP4, HIVEP3, ANKRD40, PKN2, IER5L, PRDM1, HEYL, RTN4, SDC2, GINS1, NSF, GDA, PTGR1, ADD2, SEC24D, AKIRIN1, COPS7A,
AKNA, ANO8, PHF5A, PLOD3, DPAGT1, CHAC1, DGAT1, ADORA1, IST1, POLR2A, UCK1, BNIP3L, RSL1D1, TMEM127, HDGF, NAV3, UBE2J1, VAV2, AC022137.3, THBS1, ABCC1, FOXK1, TMEM135, DGKZ, CAPN1,
CTNNA1, DPH1, APH1A, ABL1, ICMT, GPCPD1, SYNE3, FICD, LIMK1, DHX34, ASXL1, NDUFAF5, SRSF2, RGS3, RPN2, SZT2, PRRC2B, SCAP, SLC71A2, SMPD4, BAZ1B, RMP24, NUP210, GSE1, NDRG1,
ZDHHC18, SMOX, RAB40C, PHF3, PAXIP1, EXD2, ZDHHC6, ATP6V0E1, TRAPPC1, TERF2IP, TUBB3, PHOSPHO1, ALDH3B1, PRAG1, SH2B3, HSPG2, CLK2, FBXL18, RNF11, SERTAD2, SGMS2, PEMT, SCAF4, KIF20A, RPL19,
DDX23, NUP155, POLR2E, ARHGAP35, BAG4, GPBP1L1, RPS11, EFNB2, PPP1R16A, FAM171A2, ESYT1, HSP90AA1, KLF12, IQGAP3, CPD, DDX5, LPCAT4, SRM, OSBPL10, FGFRL1, PRKX, GOLGA4, CMPK1, ACTN4, NRG2,
AKT3, ABHD14B, SIPA1L1, NUCKS1, ATP5MJ, ZNF37A, ZNF148, CAPN2, NACC1, LZTS2, ZMYND11, FIGN, ANGEL1, MAX, VANGL1, RPL22, GNPDA1, MLXIP, MIDEAS, CMIP, ATP13A2, ST6GALNAC6, RPS6KA1, ZNF574, TFG,
IRAK1, TMEM109, PCNT, INCENP, ASH2L, PXDC1, NFIX, MLLT10, JAG2, PLOD1, SHC1, CALHM2, EPN1, ACTR1A, PGAM5, RPL13, ERAL1, GIGYF1, PLAU, CAVIN1, SGSM2, NUCB1, TTYH3, ORMDL2, EEIG1,
DPP7, GFPT1, ARHGEF39, ZNF639, HS6ST1, EDC4, TGM7, LAMP2, FBXO11, ACTN1, AGAP3, LENG8, SP4, GLMP, DEGS1, BACE2, GPRC5A, BTN3A2, GATAD2B, ATL3, PLPP5, SMIM15, MRPL14, TRADD, LEMD2,
PPP6R1, FOXJ3, MCM4, HDLBP, PDLIM2, ABCC3, SPPL2A, DGCR6L, SDC4, MINDY2, SNPH, NDUFV3, PXN, PDZD4, EEF1AKMT4, RBM47, SCAMP4, PI3, HECTD4, IQGAP1, SCRN1, FSCN1, MED15, ELK1, ADIPOR2,
RAB7B, HAPSTR1, KCNK3, MTA2, TNIP1, CDK13, IRS1, AHNAK, DYRK1A, MMP14, ZNF395, ST6GALNAC4, ZNF384, TSNAX, INIP, SNRPD2, MTCL1, CHMP1B, DAZAP2, NLRC5, FKBP9, CALM3, TMX4, RAPH1, NOMO3,
TRIM25, LIF, DUSP18, MYORG, KCTD15, H2BC4, PYGO2, JUP, PDE12, PDXK, VEGFA, PBX3, SRCAP, CNGB1, YLPM1, PPM1A, H4C5

Targets supported by qCLASH (1):
- RPL5 (ribosomal protein L5)
